Phenotype: abnormal acute inflammation
Species: Mus musculus
Database: Mouse Genome Informatics, Mammalian Phenotype annotations of single-gene genotypes
Description: aberrant early and often transient reaction of the microcirculation, characterized by movement of fluid and leukocytes from the blood into extravascular tissues; initiated by injury, infection, or local immune response
Identifier: MP:0002498
Synonyms: acute inflammation; leucocyte infiltration; leukocyte infiltration
Parent terms: is a abnormal inflammatory response
Child terms with annotated genes: abnormal type I hypersensitivity reaction (79); abnormal type II hypersensitivity reaction (2); abnormal type III hypersensitivity reaction (6); abnormal type IV hypersensitivity reaction (88); acute pancreas inflammation (2); decreased acute inflammation (183); increased acute inflammation (160)
Further genes annotated only to more specific terms: 333

Genes whose perturbation gives this phenotype (11):
- Bdkrb1 (bradykinin receptor, beta 1): Bdkrb1<tm1Bdr>/Bdkrb1<tm1Bdr> PMID:10859349
- Gcnt1 (glucosaminyl (N-acetyl) transferase 1, core 2): Gcnt1<tm1Jxm>/Gcnt1<tm1Jxm> PMID:9881978
- Klk5 (kallikrein related-peptidase 5): Klk5<em1Mer>/Klk5<em1Mer> PMID:32461336
- Lbp (lipopolysaccharide binding protein): Lbp<tm1Buru>/Lbp<tm1Buru> PMID:16493079
- Lep (leptin): Lep<ob>/Lep<ob> PMID:17023554
- Lepr (leptin receptor): Lepr<db>/Lepr<db> PMID:17023554
- Serpine1 (serine (or cysteine) peptidase inhibitor, clade E, member 1): Serpine1<tm1Mlg>/Serpine1<tm1Mlg> PMID:15869599
- Stat6 (signal transducer and activator of transcription 6): Stat6<tm1Gru>/Stat6<tm1Gru> PMID:12960353
- Tlr4 (toll-like receptor 4): Tlr4<tm1Aki>/Tlr4<tm1Aki> PMID:15826931
- Trpa1 (transient receptor potential cation channel, subfamily A, member 1): Trpa1<tm1Jul>/Trpa1<+> PMID:16564016
- Zc3h12a (zinc finger CCCH type containing 12A): Zc3h12a<tm1Aki>/Zc3h12a<tm1Aki> PMID:19322177
